# microtubule-based movement

Organism: Homo sapiens
Source: miEAA, miRPathDB GO Biological process mature

microRNAs (4):
hsa-miR-15a-5p, hsa-miR-195-5p, hsa-miR-215-5p, hsa-miR-374c-3p
